Organism: Rattus norvegicus
Source: Gene Ontology annotations
Aspect: molecular function
Evidence codes: ISO sequence orthology

Genes annotated directly (2):
- Vldlr: enables, ISO
- Lrp8: enables, ISO

GO term: reelin receptor activity
Combining with the secreted glycoprotein reelin, and transmitting the signal from one side of the membrane to the other to initiate a change in cell activity.
Identifier: GO:0038025
Synonyms: reeler receptor activity
Parent terms: is a transmembrane signaling receptor activity
